Organism: Homo sapiens
Source: Human Phenotype Ontology gene annotations

Genes with this phenotype in their diseases (2):
- ISCA2 (iron-sulfur cluster assembly 2): Multiple mitochondrial dysfunctions syndrome type 4 (ORPHA:457406, occasional)
- PIGA (phosphatidylinositol glycan anchor biosynthesis class A): NEURODEVELOPMENTAL DISORDER WITH EPILEPSY AND HEMOCHROMATOSIS (OMIM:301072, 1/1)

Phenotype: Increased CSF glutamate concentration
Abnormally increased levels of glutamic acid in cerebrospinal fluid.
Identifier: HP:0500200
Synonyms: High glutamic acid levels in cerebrospinal fluid
Parent terms: is a Abnormal CSF glutamate concentration
